Organism: Homo sapiens
Source: Enrichr
Each entry lists genes associated with a disease.

Difficulty in tongue movements: GRIP1, FRAS1, ALS2, VPS13A, FREM2
Difficulty standing: SLC34A3, CYP27B1, FKRP, VDR, MYOT, ADSL, TFG, CYP2R1
Diffuse Cerebral Sclerosis of Schilder: TYMP, DGUOK, AIMP1, HTC2, ABCD1, FARS2, POLG
Diffuse Large B-Cell Lymphoma Germinal Center B-Cell Type: UCHL1, CXCR4, ABCB6, MYC, BCL2, PTEN, EZH2
Diffuse infiltrative lymphocytosis syndrome: DSP, IDH1, IDH2, HLA-DRB1, RBM45
Digitotalar Dysmorphism: MYH3, TNNT3, TPM2, TNNI2, NALCN, MYBPC1
Dilatated internal auditory canal: EYA1, GJB2, GJB6, SIX1, POU3F4
Dilatation of the aortic arch: NOTCH1, SEMA3E, CHD7, GATA5, NKX2-5, SMAD6, KCNH1
Dilatation of the cerebral artery: ACTA2, COL4A1, COL3A1, GANAB, STAT1, GAA, PLOD3, PCNT
Dilated fourth ventricle: ATXN3, ATXN2, CASK, LAMA1, ATXN1
Dilation of lateral ventricles: GRN, NDUFB11, KIDINS220, D2HGDH, CCDC174, EZH2, GCDH, FGFR2
Diminished diaphragmatic motion: COL6A1, COL12A1, COL6A3, SLC52A3, COL6A2, TRPV4, TTN
Direct Contact Transmission Infection: ITIH4, CR2, MMP1, SLPI, THBS1, CD34, FOXP3
Discitis: RNF34, CD6, NCAPG2, RHOF, MT1JP
Disease caused by Shigella sonnei: CYLD, MFT2, TNMD, DHFR, NT5C2, SUMF2
Diseases of mitral valve: TGFB1, TGFB3, GJA1, DNAH8, VWF, MST1, GJA5, FBN1
Disorder characterized by fever: IL1A, IL1B, RYR1, SCN5A, HSPA4, TNF, ICAM1
Disorder of lymph node: CD80, E2F4, U2AF2, MKI67, MIB1, TP53, MDM2
Disorder of soft tissue: PLAG1, PSAT1, PROS1, KLK3, NPEPPS
Disruptive Behavior Disorder: CYP2D6, PRL, DRD2, S100B, COMT, DRD4, SLC6A3
Dissection, Blood Vessel: SMAD3, COL1A1, AGT, TGFBR1, TGFBR2
Disseminated Bacillus Calmette-Guerin infection: IFNGR1, STAT1, IFNG, IL12RB1, IFNAR2
Distal Hereditary Motor Neuropathy, Type II: HSPB8, HSPB3, FBXO38, HSPB2, HSPB1
Distal motor neuropathy: GAN, CTDP1, KLC2, AAAS, COASY
Distal sensory impairment of all modalities: DHH, SPTLC1, SPTLC2, RNF170, MFN2, NAGA, ATL1, CCT5
Distal upper limb amyotrophy: CEP126, GJB1, INF2, CPLANE1, FLNC
Distichiasis: FOXC2, CTNND1, FLT4, CDH1, PUS1, TWIST2, YARS2
Disturbance in mood: TRPM2, TPH2, IL10, IL6, IFNG, OPRM1, SIRT2, HTR5A
Dominant beta-thalassemia: HBG2, HBB, HBA1, HBA2, CSF2RB
Drinking behavior processes: BRAP, CUX2, ALDH2, HECTD4, MYL2, CCDC63
Drooping upper lip: EDA, RAI1, EDARADD, GBA1, NAA10, EDA2R, EDAR
Drug Hypersensitivity Syndrome: IL1A, IL1B, HSPG2, IL10, NAT2, HLA-B, ANK1
Dubowitz syndrome: NSUN2, CPAP, CEP63, LIG4, PRICKLE1, ROR2, ATR
Dull burning sensation with urination: HMBS, HOGA1, WFS1, CISD2, AGXT
Duodenal atresia: CENPF, GUCY2C, MYCN, SALL1, SEMA3E, FOXF1, RFX6, CHD7
Duplicated collecting system: TNXB, FANCD2, PIGL, FANCA, FANCC, FANCE, TP63
Duplication of phalanx of hallux: CREBBP, EP300, TWIST1, KIF7, LMBR1
Dural Arteriovenous Fistula: ACVRL1, SERPINB2, SERPINE1, ENG, F5
Dural ectasia: NOTCH3, SMAD3, TGFB2, ELN, FBN1
Dyggve-Melchior-Clausen syndrome: HDAC1, LRP1, CXCR4, DYM, DDIT3, HMGB1, ICAM1, CXCL17

Collection: DisGeNET
